Pathway: Hyperphenylalaninemia Due to DHPR-Deficiency
Species: Mus musculus
Database: PathWhiz, Enrichment Map gene sets
Identifier: PW000465
Note: members projected from human orthologs

Genes (8):
Akr1b1 Cbr1 Gch1 Gchfr Spr Dhfr Qdpr Pts
